Organism: Gallus gallus
Source: miEAA, miRBase Seed family mature

microRNAs (1):
- gga-miR-12259-5p

microRNA set: GCAGGUA
